HIST1H4D
Homo sapiens, miEAA, NPInter mature

microRNAs (11):
hsa-miR-1183, hsa-miR-129-2-3p, hsa-miR-1291, hsa-miR-142-3p, hsa-miR-19a-3p, hsa-miR-19b-1-5p, hsa-miR-19b-2-5p, hsa-miR-2052, hsa-miR-328-3p, hsa-miR-505-3p, hsa-miR-663b
